# xylosyl alpha-1,3-xylosyltransferase activity

Organism: Gallus gallus
Source: Gene Ontology annotations
Aspect: molecular function
Evidence codes: IBA biological aspect of ancestor; IEA electronic annotation

Catalyzes the reaction: UDP-alpha-D-xylose + [protein with EGF-like domain]-3-O-(alpha-D-xylosyl-(1->3)-beta-D-glucosyl)-L-serine = UDP + [protein with EGF-like domain]-3-O-(alpha-D-xylosyl-(1->3)-alpha-D-xylosyl-(1->3)-beta-D-glucosyl)-L-serine. The enzyme, found in animals and insects, is involved in the biosynthesis of the alpha-D-xylosyl-(1->3)-alpha-D-xylosyl-(1->3)- beta-D-glucosyl trisaccharide on epidermal growth factor-like (EGF- like) domains.

Genes annotated directly (1):
- XXYLT1 (xyloside xylosyltransferase 1): enables, IEA; IBA

Identifier: GO:0140560
Parent terms: is a UDP-xylosyltransferase activity
